Organism: Homo sapiens
Source: ChEA3 tissue library, hematopoietic
Content: genes co-expressed with the factor in samples of this tissue

Co-expressed genes (300):
TBC1D3P1, RPS4XP13, RP11-51F16.8, PIGA, TBC1D3L, TBC1D3F, BATF3, RP13-401N8.3, TSSK5P, GLA, PSAT1P3, CTC-479C5.6, FAM120AOS, DIRAS1, ANGPTL1, CTD-2319I12.10, COX7BP2, OR6C6, RP11-15H20.2, ISCA1P3, TBC1D3E, PROKR1, CTD-2248H3.1, BBS10, CWC15,
PPBPP1, RP11-287D1.3, ZNF863P, TRIM60P16, SLC9A3P3, RP4-631H13.4, RP1-136J15.1, EDDM3CP, AC064836.3, CCDC47, GAS2, C17orf67, PEX1, FHL3, MUPP, STMN1P1, TCEANC2, RP11-471J7.1, PELI3, RP11-655B23.1, CTAGE13P, OR10AE1P, ZNF624, USO1, RPL23AP29,
RP11-340I6.5, RP11-420O16.2, GLRX3P2, AL356585.1, AL356585.2, RP11-478C6.6, SLFN13, CLDN14, MTATP6P15, CTD-2514C3.1, RP11-413E6.11, DEMA1, RP11-318C24.1, BRSK2, KRT8P12, GDI2P1, GSTO3P, LIAS, PPP6R3, MTO1, TUT1, SHTN1, C8G, ZDHHC17, XYLT2,
SERPIND1, RPL5P24, ASS1P1, APOL1, RPL5P35, CYB5A, CERS5, MAP1LC3P, DSC2, ZNF17, GTF3AP2, GOT2P3, RP11-864I4.1, PFKM, XRN2, CASTOR1, ZSCAN30, BEX1, CRYBA1, CCL3P1, PRKAB1, RP11-749H20.3, LRIG2, ZNF204P, RPS26P43,
DHTKD1, SRI, PLCD3, MAP1LC3C, SAMD11, GGCX, GLB1L3, DENND2A, RP4-612C19.1, RP11-627K11.3, STON2, DOC2A, TBC1D3D, RAB38, CA6, RARS2, FAM153A, RP11-498M14.1, SLC5A12, RP11-364B6.2, RP11-697E2.9, RP4-758J24.4, MOV10L1, TLCD2, C2CD2,
PLA2G4D, BTF3P14, RBMS2, PIK3R4, NCOR1P1, RP11-62C3.8, NPM1P29, PLEKHS1, SAA2, ZBTB20, JAML, AARD, CHRNA7, CHMP1B, GPRC5C, ZNF674, RPL5P23, USHBP1, KRT8P3, SANBR, NANOG, EML1, KRT8P7, PIGR, TRPV3,
RP11-15J10.9, HMGB3P5, GSTZ1, GRIA1, EPPK1, ZNF274, RP11-460E7.9, CTD-2651B20.2, SLC25A42, ASAH2B, PROM2, AC079395.1, FAM153CP, CA5A, MYL10, RAPGEF4, TMEM170A, HIGD1AP17, QSER1, F2, TMC7, AL049829.1, CAPS, RNF222, LL0XNC01-221F2.2,
KRT18P48, BICDL2, ZNF785, CIDECP1, RAPSN, CLEC20A, ZNF883, OPRM1, CPLX1, DNM1P51, ABC7-42404400C24.1, LDHAP4, ZNF599, KCNT2, GGT6, CTC-281F24.3, KRT8P10, ADAM28, ZNF200, ALG13, RPGRIP1L, PROSER3, EIF3FP1, PRPF6, BICC1,
OR13I1P, CYP17A1, PRKN, PLPP5, PSPN, MT-CYB, ERCC6, C3orf70, MLPH, MOGAT3, FABP5P3, BNIP3P28, MFNG, ZNF774, CPT1C, ZNF404, IFT122, MYCT1, GALT, CYCSP52, LSMEM1, RPL24P2, RPL23AP49, C1QTNF6, SLC1A6,
GREM2, RP11-810D13.1, PCDHB11, AC004854.5, PGBD5, PANO1, GCSAML, MSX2, TOB2, RP1-296G17.3, PAQR7, PTGR2, TTLL9, PSTPIP1, KRT8P8, KLC3, HRG, EEF1GP2, NEK5, ADAM1B, RGS9, AC005776.1, RIOX2, PRPF40B, ZNF72BP,
ZNF157, ODAPH, ADAMTS7P4, DFFB, CHST6, SH2D3A, LRRC2, ANKEF1, NELFA, RP11-354B3.1, ARF4P3, SPMIP8, CELA2A, KIF24, XKR4, RPS26P56, CIMIP5, AC016712.1, MEIS3, RP11-64C12.3, C9orf153, KRTAP5-4, FAM186A, CHMP4C, WBP1,
ABCB5, FTLP15, MCMDC2, C2orf92, EEF1A1P4, MOBP, KCNK3, AANAT, SCO1, LYPLA1P1, CYB5R1, VSTM4, UGT8, PRR19, ANKRD20A5P, RPS24P8, RP11-15G8.1, ARHGEF9, KRT8P32, H3-7, SCN3B, CEP170P1, TYRO3, PER2, CHRNA2

Transcription factor: ZNF44 (zinc finger protein 44)
